histone acetyltransferase activity (GO:0004402)
Danio rerio, FishEnrichr library GO Molecular Function 2018

Set type: genes annotated to a Gene Ontology molecular function

Genes (33):
- dpf1 (double PHD fingers 1)
- dpf2 (double PHD fingers 2)
- dpf2l (D4, zinc and double PHD fingers family 2, like)
- dpf3 (double PHD fingers 3)
- elp4 (elongator acetyltransferase complex subunit 4)
- epc1a (enhancer of polycomb 1a)
- epc1b (enhancer of polycomb 1b)
- epc2 (enhancer of polycomb 2)
- hat1 (histone acetyltransferase 1)
- kansl3 (KAT8 regulatory NSL complex subunit 3)
- kat2a (lysine acetyltransferase 2A)
- kat5a (lysine acetyltransferase 5a)
- kat5b (lysine acetyltransferase 5b)
- kat6a (lysine acetyltransferase 6A)
- kat6b (lysine acetyltransferase 6B)
- kat7a (lysine acetyltransferase 7a)
- kat7b (lysine acetyltransferase 7b)
- kat8 (lysine acetyltransferase 8)
- naa40 (N-alpha-acetyltransferase 40, NatD catalytic subunit)
- naa50 (N-alpha-acetyltransferase 50, NatE catalytic subunit)
- naa60 (N-alpha-acetyltransferase 60, NatF catalytic subunit)
- phf10 (PHD finger protein 10)
- pole3 (polymerase (DNA directed), epsilon 3 (p17 subunit))
- rsf1a (remodeling and spacing factor 1a)
- rsf1b
- tada1 (transcriptional adaptor 1)
- tada2a (transcriptional adaptor 2A)
- tada2b (transcriptional adaptor 2B)
- tada3l (transcriptional adaptor 3 (NGG1 homolog, yeast)-like)
- taf1 (TAF1 RNA polymerase II, TATA box binding protein (TBP)-associated factor)
- taf12 (TAF12 RNA polymerase II, TATA box binding protein (TBP)-associated factor)
- taf6l (TAF6-like RNA polymerase II, p300/CBP-associated factor (PCAF)-associated factor)
- taf9 (TAF9 RNA polymerase II, TATA box binding protein (TBP)-associated factor)
